Set: cell membrane physiology variant
Species: Caenorhabditis elegans
Database: WormEnrichr library Phenotype AutoRIF Predicted zscore
Set type: genes predicted for the term from their co-expression with genes already linked to it

Genes (200):
dgk-1, ift-139, syd-1, tbc-18, sad-1, unc-1, pitp-1, aex-3, rig-3, gogo-1, W03G11.4, sup-37, rpy-1, bam-2, lim-9, rig-1, shn-1, cest-19, unc-70, fln-2, K02F2.5, acy-1, mig-39, cfi-1, T06G6.3,
ctbp-1, egl-19, apt-9, trk-1, gfrl-1, jph-1, jip-1, tmem-132, kcnl-3, dop-5, lge-1, gsa-1, gpr-158, slo-1, madd-2, hda-4, mapk-15, tbc-16, scd-2, unc-73, dyn-1, tmc-1, unc-10, kin-29, unc-16,
lron-5, cdh-1, unc-2, spc-1, kin-2, ZK265.7, unc-83, Y64G10A.7, unc-44, ddr-2, rhgf-1, rbf-1, cab-1, che-3, unc-18, C34F6.10, K09E4.4, frm-3, T28D6.4, arcp-1, ilcr-1, fmil-1, glc-3, dgk-5, klc-2,
dys-1, K09F5.6, F10E7.9, tag-278, unc-36, Y43F8C.3, abts-3, mec-7, fmi-1, unc-79, mpz-1, mrp-1, hlb-1, B0198.3, C11E4.6, inx-1, egl-30, pgal-1, ldb-1, nlr-1, F33G12.6, lad-2, nhr-1, shk-1, cpna-5,
F57C7.4, ptp-1, pghm-1, gbb-2, syg-1, K05F1.6, kin-1, tag-180, bug-1, F10G8.8, klp-4, ZK287.1, unc-13, lin-2, Y73F8A.5, unc-43, mec-9, hif-1, rgs-6, sphr-1, twk-17, wdfy-3, glr-1, snt-4, lim-4,
tyra-3, F28E10.1, kcnl-1, zfh-2, lev-10, camt-1, gbb-1, tax-6, unc-86, jnk-1, jac-1, egl-8, unc-9, egl-2, dep-1, T28D6.5, H10E21.5, ncam-1, unc-80, slo-2, syg-2, unc-53, exc-7, ZC581.9, lin-14,
F54E4.3, mec-1, wdr-62, zoo-1, tpa-1, F32B5.7, apa-2, atgp-1, C26D10.6, kcc-2, H11E01.3, nhr-3, clh-2, tom-1, C29H12.6, nrx-1, nep-11, lgc-4, plx-2, zag-1, clip-1, DH11.5, exp-2, pde-1, qui-1,
unc-41, ptp-3, mec-18, unc-104, lgc-39, unc-103, sma-9, glr-5, unc-14, mfsd-6, pde-4, max-1, dnbp-1, ZC443.4, F54G2.1, nep-21, rrc-1, plc-1, che-12, cha-1, ida-1, unc-25, gar-2, madd-4, cla-1
